# microtubule cytoskeleton

Organism: Canis lupus familiaris
Source: Gene Ontology annotations
Aspect: cellular component
Further genes annotated only to more specific terms: 869
Evidence codes: IBA biological aspect of ancestor; IEA electronic annotation; ISS sequence or structural similarity

The part of the cytoskeleton (the internal framework of a cell) composed of microtubules and associated proteins.

Genes annotated directly (4):
- GAPDH (glyceraldehyde-3-phosphate dehydrogenase): located in, ISS
- SPAST (spastin): colocalizes with, IEA | located in, IEA
- TUBA1B (tubulin, alpha 1b): is active in, IEA
- TUBB3 (tubulin beta 3 class III): is active in, IEA | located in, IEA

Genes annotated directly: colocalizes with, IEA (4):
CLIC4, FER, EML1, ADCY10

Genes annotated directly: located in, IEA (86):
- A0A8I3NTK6
- ANAPC7 (anaphase promoting complex subunit 7)
- APC (APC regulator of WNT signaling pathway)
- APC2 (APC regulator of WNT signaling pathway 2)
- ARL13B (ADP ribosylation factor like GTPase 13B)
- ATXN7 (ataxin 7)
- AXIN1 (axin 1)
- CAMSAP2 (calmodulin regulated spectrin associated protein family member 2)
- CAMSAP3 (calmodulin regulated spectrin associated protein family member 3)
- CCNA1 (cyclin A1)
- CCSER2 (coiled-coil serine rich protein 2)
- CDC42EP2 (CDC42 effector protein 2)
- CDCA8 (cell division cycle associated 8)
- CENPE (centromere protein E)
- CEP131 (centrosomal protein 131)
- CEP43 (centrosomal protein 43)
- CIMIP2A (ciliary microtubule inner protein 2A)
- CIMIP2B (ciliary microtubule inner protein 2B)
- CIMIP2C (ciliary microtubule inner protein 2C)
- CLIP1 (CAP-Gly domain containing linker protein 1)
- CLIP2 (CAP-Gly domain containing linker protein 2)
- CLRN1 (clarin 1)
- CNTRL (centriolin)
- DCTN1 (dynactin subunit 1)
- DNAI1 (dynein axonemal intermediate chain 1)
- DNAJA1 (DnaJ heat shock protein family (Hsp40) member A1)
- DPYSL2 (dihydropyrimidinase like 2)
- DST (dystonin)
- DTNBP1 (dystrobrevin binding protein 1)
- DVL1 (dishevelled segment polarity protein 1)
- DYNLL1 (dynein light chain LC8-type 1)
- DYNLL2 (dynein light chain LC8-type 2)
- EML4 (EMAP like 4)
- ENKD1 (enkurin domain containing 1)
- ENKUR (enkurin, TRPC channel interacting protein)
- FAM161B (FAM161 centrosomal protein B)
- FES (FES proto-oncogene, tyrosine kinase)
- GAS2L3 (growth arrest specific 2 like 3)
- GTF2F2 (general transcription factor IIF subunit 2)
- HDAC6 (histone deacetylase 6)
- HMMR (hyaluronan mediated motility receptor)
- HOOK1 (hook microtubule tethering protein 1)
- IFT43 (intraflagellar transport 43)
- INCENP (inner centromere protein)
- KATNA1 (katanin catalytic subunit A1)
- KATNAL1 (katanin catalytic subunit A1 like 1)
- KATNB1 (katanin regulatory subunit B1)
- KIF18A (kinesin family member 18A)
- KIF20B (kinesin family member 20B)
- KIF2C (kinesin family member 2C)
- KIF3B (kinesin family member 3B)
- KIFAP3 (kinesin associated protein 3)
- KIFC2 (kinesin family member C2)
- KIFC3 (kinesin family member C3)
- KNCN (kinocilin)
- LATS2 (large tumor suppressor kinase 2)
- LYST (lysosomal trafficking regulator)
- MAPRE3 (microtubule associated protein RP/EB family member 3)
- MID1IP1 (MID1 interacting protein 1)
- MTUS1 (microtubule associated scaffold protein 1)
- MTUS2 (microtubule associated scaffold protein 2)
- MYCBP2 (MYC binding protein 2)
- NEK2 (NIMA related kinase 2)
- NUDCD2 (NudC domain containing 2)
- PCIF1 (phosphorylated CTD interacting factor 1)
- PKNOX2 (PBX/knotted 1 homeobox 2)
- PLK1 (polo like kinase 1)
- PPP1R42 (protein phosphatase 1 regulatory subunit 42)
- PRC1 (protein regulator of cytokinesis 1)
- RANBP10 (RAN binding protein 10)
- SACK1D (scaffolding CK1 anchoring protein D)
- SARM1 (sterile alpha and TIR motif containing 1)
- SHTN1 (shootin 1)
- SPATA7 (spermatogenesis associated 7)
- SPECC1L (sperm antigen with calponin homology and coiled-coil domains 1 like)
- STRBP (spermatid perinuclear RNA binding protein)
- TEKT4 (tektin 4)
- THAP6 (THAP domain containing 6)
- TPX2 (TPX2 microtubule nucleation factor)
- TTBK1 (tau tubulin kinase 1)
- TTBK2 (tau tubulin kinase 2)
- TTLL6 (tubulin tyrosine ligase like 6)
- TUBA4A (tubulin alpha 4a)
- TUBA8 (tubulin alpha 8)
- TUBB1 (tubulin beta 1 class VI)
- TUBB4A (tubulin beta 4A class IVa)

Genes annotated directly: is active in, IBA | located in, IEA (22):
MAST2, MAP4, SEPTIN12, MAP7D2, NAV1, PSRC1, GTSE1, TBCA, ADPRS, MAP7D1, TTLL3, SPAG6, TEKT5, KIF25, RASSF1, TTLL8, CKAP2, TEKT3, MAP7, TEKT1, MAP7D3, BMERB1

Genes annotated directly: is active in, IBA (20):
A0A8I3PR12 A0A8I3QHJ7 AGBL1 AGBL2 AGBL5 AGTPBP1 ARL3 FMN1 FMN2 LOC119868838 LRRIQ1 MAP2 MAST1 MAST3 MAST4 MASTL SEPTIN1 SEPTIN10 SEPTIN14 SEPTIN7

Identifier: GO:0015630
Parent terms: is a cytoskeleton
Child terms with annotated genes: manchette (15); microtubule organizing center (620); spindle (315); microtubule (285); microtubule associated complex (122); cortical microtubule cytoskeleton (1)
